Organism: Homo sapiens
Source: miEAA, GO Annotations indirect mature

microRNAs (171):
hsa-let-7a-5p, hsa-miR-106a-5p, hsa-miR-106b-5p, hsa-miR-1207-5p, hsa-miR-1228-3p, hsa-miR-122b-3p, hsa-miR-1304-3p, hsa-miR-1306-5p, hsa-miR-133a-3p, hsa-miR-148a-3p, hsa-miR-150-5p, hsa-miR-155-5p, hsa-miR-16-5p, hsa-miR-17-5p, hsa-miR-1827, hsa-miR-186-3p, hsa-miR-1915-3p, hsa-miR-192-5p, hsa-miR-193b-3p, hsa-miR-193b-5p, hsa-miR-197-3p, hsa-miR-1976, hsa-miR-20a-5p, hsa-miR-20b-3p, hsa-miR-20b-5p,
hsa-miR-21-3p, hsa-miR-21-5p, hsa-miR-2114-5p, hsa-miR-2116-3p, hsa-miR-212-5p, hsa-miR-215-5p, hsa-miR-216a-5p, hsa-miR-216b-5p, hsa-miR-219b-3p, hsa-miR-22-3p, hsa-miR-221-3p, hsa-miR-23a-3p, hsa-miR-23a-5p, hsa-miR-24-3p, hsa-miR-26a-1-3p, hsa-miR-26b-5p, hsa-miR-2861, hsa-miR-302a-3p, hsa-miR-302b-3p, hsa-miR-302c-3p, hsa-miR-302d-3p, hsa-miR-302e, hsa-miR-302f, hsa-miR-3170, hsa-miR-3176,
hsa-miR-3179, hsa-miR-3187-3p, hsa-miR-3190-5p, hsa-miR-320c, hsa-miR-335-5p, hsa-miR-34a-5p, hsa-miR-34b-3p, hsa-miR-361-5p, hsa-miR-3614-5p, hsa-miR-3622a-5p, hsa-miR-3663-5p, hsa-miR-3664-3p, hsa-miR-3671, hsa-miR-371a-5p, hsa-miR-371b-5p, hsa-miR-372-3p, hsa-miR-372-5p, hsa-miR-373-3p, hsa-miR-373-5p, hsa-miR-378a-5p, hsa-miR-3918, hsa-miR-3922-3p, hsa-miR-3926, hsa-miR-3929, hsa-miR-4269,
hsa-miR-4279, hsa-miR-4284, hsa-miR-4294, hsa-miR-4312, hsa-miR-4433a-3p, hsa-miR-4435, hsa-miR-4456, hsa-miR-4478, hsa-miR-4512, hsa-miR-4645-5p, hsa-miR-4649-3p, hsa-miR-4673, hsa-miR-4695-5p, hsa-miR-4701-5p, hsa-miR-4713-5p, hsa-miR-4716-5p, hsa-miR-4722-3p, hsa-miR-4722-5p, hsa-miR-4726-3p, hsa-miR-4731-5p, hsa-miR-4755-3p, hsa-miR-4757-5p, hsa-miR-4763-3p, hsa-miR-4768-3p, hsa-miR-4772-3p,
hsa-miR-4781-3p, hsa-miR-485-5p, hsa-miR-494-3p, hsa-miR-498-5p, hsa-miR-5089-5p, hsa-miR-510-5p, hsa-miR-512-3p, hsa-miR-513c-5p, hsa-miR-514b-5p, hsa-miR-519d-3p, hsa-miR-520a-3p, hsa-miR-520b-3p, hsa-miR-520c-3p, hsa-miR-520d-3p, hsa-miR-520e-3p, hsa-miR-520g-3p, hsa-miR-520h, hsa-miR-526b-3p, hsa-miR-532-3p, hsa-miR-548s, hsa-miR-5588-3p, hsa-miR-5589-5p, hsa-miR-564, hsa-miR-5690, hsa-miR-582-5p,
hsa-miR-588, hsa-miR-6076, hsa-miR-6131, hsa-miR-6132, hsa-miR-616-5p, hsa-miR-619-5p, hsa-miR-622, hsa-miR-624-3p, hsa-miR-6506-5p, hsa-miR-6511b-5p, hsa-miR-665, hsa-miR-6715b-5p, hsa-miR-6727-3p, hsa-miR-6744-3p, hsa-miR-6746-5p, hsa-miR-6747-3p, hsa-miR-6764-5p, hsa-miR-6771-5p, hsa-miR-6778-3p, hsa-miR-6797-3p, hsa-miR-6808-5p, hsa-miR-6811-5p, hsa-miR-6814-5p, hsa-miR-6819-3p, hsa-miR-6836-5p,
hsa-miR-6840-3p, hsa-miR-6843-3p, hsa-miR-6848-3p, hsa-miR-6855-5p, hsa-miR-6877-3p, hsa-miR-6878-3p, hsa-miR-6884-5p, hsa-miR-6890-3p, hsa-miR-6890-5p, hsa-miR-6893-5p, hsa-miR-6894-5p, hsa-miR-7-5p, hsa-miR-7160-5p, hsa-miR-7162-3p, hsa-miR-7977, hsa-miR-8057, hsa-miR-891b, hsa-miR-93-3p, hsa-miR-93-5p, hsa-miR-933, hsa-miR-940

microRNA set: apoptosome (GO:0043293)
